# NRF1 (nuclear respiratory factor 1) (part 1 of 6)

Organism: Homo sapiens
Source: UniBind robust binding sites
Method: ChIP-seq peaks with a well-placed motif match, within 1000 bases of a transcription start site; from most of the collection's experiments

Genes with a site, most supported first (16220):
SAMD11, ISG15, AL645608.1, C1orf159, SDF4, B3GALT6, UBE2J2, ACAP3, PUSL1, INTS11, CPTP, CCNL2, MRPL20-AS1, MRPL20, VWA1, LINC01770, ATAD3B, ATAD3A, SSU72, SSU72-AS1, MIB2, AL691432.2, CDK11B, FO704657.1, CDK11A,
ENSG00000227775, NADK, GNB1, GNB1-DT, TMEM52, SKI, MORN1, RER1, PEX10, PRDM16, PRDM16-DT, TPRG1L, AL513320.1, GFOD3P, CEP104, DFFB, RPL22, ICMT, ICMT-DT, ACOT7, AL031848.2, PLEKHG5, KLHL21, DNAJC11, CAMTA1,
PER3, PARK7, ERRFI1, ENSG00000238290, RERE, ENO1, ENO1-AS1, GPR157, H6PD, LINC02606, SLC25A33, CTNNBIP1, UBE4B, PGD, CENPS, CENPS-CORT, AL139424.1, CASZ1, EXOSC10, ENSG00000230337, DISP3, FBXO2, FBXO44, FBXO6, CLCN6,
MTHFR, MIIP, VPS13D, DHRS3, ENSG00000288927, TMEM51, TMEM51-AS1, SPEN, SPEN-AS1, ZBTB17, CLCNKB, CPLANE2, FBXO42, SZRD1, CROCCP3, NBPF1, ATP13A2, ENSG00000288636, SDHB, RCC2, ENSG00000290096, UBR4, EMC1-AS1, MRTO4, EMC1,
SLC66A1, AKR7A2, ENSG00000158747, MICOS10, MICOS10-DT, ENSG00000270136, OTUD3, PINK1, MIR6084, HP1BP3, ECE1, NBPF3, RAP1GAP, USP48, HSPG2, CDC42, ENSG00000285752, ZBTB40, KDM1A, TEX46, ZNF436, ZNF436-AS1, ID3, PITHD1, ELOA-AS1,
LYPLA2, GALE, FUCA1, SRSF10, RCAN3, SRRM1, CLIC4, SYF2, AL031432.4, ENSG00000284657, RSRP1, AL031432.3, ENSG00000259984, TMEM50A, LDLRAP1, MTFR1L, AL020996.1, AUNIP, AL033528.2, STMN1, MIR3917, PAFAH2, PDIK1L, CEP85, SH3BGRL3,
DHDDS, HMGN2, PIGV, GPN2, NUDC, KDF1, TRNP1, WDTC1, ENSG00000224311, MAP3K6, FAM76A, AL020997.5, STX12, AL020997.2, PPP1R8, ENSG00000286433, EYA3, DNAJC8, MED18, PHACTR4, RCC1, SNHG3, TRNAU1AP, SNHG12, SNORA16A,
TAF12, ENSG00000229388, AL360012.1, RNU11, YTHDF2, ENSG00000289291, EPB41, SRSF4, MECR, MATN1-AS1, LINC01778, PUM1, ADGRB2, AL354919.2, PTP4A2, LOC128031832, KHDRBS1, TXLNA, IQCC, ENSG00000224066, HDAC1, MARCKSL1, RBBP4, TSLIG1, RNF19B,
PHC2, ZSCAN20, ZMYM6, ZMYM1, ENSG00000271741, ZMYM4, NCDN, KIAA0319L, AGO1, ADPRS, TRAPPC3, MRPS15, ZC3H12A, LITATS1, MEAF6, GNL2, AL513220.1, AIRIM, MANEAL, YRDC, C1orf122, MTF1, ENSG00000230955, UTP11, MYCBP,
HPCAL4, TRIT1, MYCL, PPT1, SMAP2, ZFP69B, ZFP69B-DT, ZNF684, NFYC, ENSG00000272145, CITED4, CTPS1, ENSG00000287587, FOXJ3, ZMYND12, PPCS, PPIH, YBX1, P3H1, C1orf50, ENSG00000283580, ERMAP, SVBP, ENSG00000288955, SLC2A1,
SLC2A1-DT, CDC20, CDC20-DT, ELOVL1, ENSG00000288772, KDM4A, ENSG00000284989, LOC107984948, ERI3, TMEM53, ARMH1, EIF2B3, NASP, ENSG00000289407, GPBP1L1, KLHL27, MAST2, PIK3R3, LRRC41, UQCRH, MKNK1, ATPAF1, EFCAB14, STIL, CDKN2C,
FAF1, ENSG00000290102, EPS15-AS1, OSBPL9, TXNDC12, BTF3L4, CC2D1B, AL513218.2, ZYG11B, ZYG11A, SCP2, CZIB, CZIB-DT, NDC1, IFT25, LRRC42, PARS2, OMA1, AL035411.3, LOC101926907, ENSG00000290013, FGGY, HSD52, NFIA, USP1,
ATG4C, ALG6, ITGB3BP, EFCAB7, DNAI4, MIER1, ENSG00000289394, SLC35D1, LRRC40, SRSF11, AL353771.1, CTH, LRRIQ3, FPGT, FPGT-TNNI3K, RABGGTB, SNORD45C, ST6GALNAC3, ZZZ3, RPF1, SPATA1, GNG5, SSX2IP, SYDE2, BCL10,
ENSG00000223653, AC092807.3, KYAT3, RBMXL1, LRRC8D, ENSG00000272931, ZNF644, CDC7, BTBD8, RPAP2, GLMN, EVI5, RPL5, MTF2, TMED5, CCDC18, BCAR3, MIR760, AL049796.1, GCLM, ABCD3, AC118469.2, ALG14, RTCA, ENSG00000224616,
CDC14A, EXTL2, SLC30A7, VAV3, SLC25A24, AL359258.2, ENSG00000280186, STXBP3, GPSM2, TMEM167B, TMEM167B-DT, AL356488.2, SCARNA2, SARS1, PSRC1, SORT1, PSMA5, AMIGO1, GSTM3, KCNC4, KCNC4-DT, LRIF1, AL360270.3, CIMAP3, RAP1A,
INKA2, INKA2-AS1, ST7L, CAPZA1, SLC16A1, ENSG00000226419, RSBN1, AL137856.1, DCLRE1B, AP4B1, TRIM33, BCAS2, CSDE1, SIKE1, ATP1A1-AS1, TTF2, CD101-AS1, MAN1A2, TENT5C, TENT5C-DT, WARS2, WARS2-AS1, NBPF20, AC243547.2, CHD1L,
ACP6, H2BC21, ANP32E, RNU2-17P, PRPF3, RPRD2, FALEC, ENSG00000203804, ENSG00000289457, MCL1, LOC107985203, SETDB1, C1orf56, LYSMD1, ENSG00000163156, PIP5K1A, PSMB4, CGN, THEM4, PGLYRP4, S100A4, CHTOP, ENSG00000271853, AL162258.2, UBAP2L,
LTAP1, HAX1, ATP8B2, IL6R, UBE2Q1, ADAR, SHC1, CKS1B, MIR4258, ENSG00000289103, ADAM15, SLC50A1, TRIM46, KRTCAP2, THBS3-AS1, MIR92B, RUSC1, RUSC1-AS1, ASH1L, MSTO1, GON4L, ARHGEF2, ARHGEF2-AS2, SLC25A44, TSACC,
CCT3, MIR9-1HG, ENSG00000289593, NAXE, METTL25B, ISG20L2, MRPL24, ARHGEF11, ETV3, IGSF8, DCAF8, DCAF8-DT, USF1, ENSG00000289121, ENSG00000228917, USP21, AL590714.1, ENSG00000289141, UAP1, ENSG00000259788, MGST3, POU2F1, ENSG00000272205, MPC2, DCAF6,
ATP1B1, KIFAP3, PRRC2C, METTL13, DNM3, SUCO, PRDX6, PRDX6-AS1, RC3H1, RC3H1-DT, RABGAP1L, RABGAP1L-DT, CACYBP, LOC105371622, COP1, ENSG00000236021, RALGPS2, TOR3A, ABL2, SOAT1, AXDND1, TOR1AIP1, AL353708.3, ENSG00000230124, IER5,
ENSG00000289589, LINC01686, DHX9, ENSG00000287808, RGL1, ARPC5, TSEN15, EDEM3, SWT1, TRMT1L, TPR, ODR4, RO60, UCHL5, GLRX2, CDC73, ZBTB41, ENSG00000290127, C1orf53, NEK7, ZNF281, CAMSAP2, TMEM9, IPO9, IPO9-AS1,
UBE2T, PPP1R12B, ACTG1P25, ENSG00000291234, RABIF, KLHL12, SNRPE, PPP1R15B, ENSG00000288934, RBBP5, SLC45A3, NUCKS1, EIF2D, ENSG00000203709, C1orf74, RCOR3, LINC00467, ENSG00000287033, NEK2-DT, DTL, INTS7, PPP2R5A, LINC02608, PACC1, AC092803.4,
AC092803.1, ATF3, FLVCR1, FLVCR1-DT, ANGEL2, CENPF, LYPLAL1, LYPLAL1-DT, EPRS1, BPNT1, IARS2, RAB3GAP2, TAF1A, TAF1A-AS1, MIA3, AIDA, BROX, SUSD4, TP53BP2, ENSG00000288999, DEGS1, DNAH14, TMEM63A, COQ8A, CDC42BPA,
JMJD4, SNAP47, ARF1, C1orf35, IBA57, OBSCN-AS1, TRIM11, AL139288.1, H2AC25, H2BC26, RNF187, ENSG00000279306, RNA5S17, RAB4A, RAB4A-AS1, CCSAP, NUP133, ENSG00000223635, ABCB10, URB2, TAF5L, COG2, TTC13, ARV1, GNPAT,
FSAF1, SPRTN, EXOC8, DISC1, NTPCR, TARBP1, ENSG00000289057, IRF2BP2, TOMM20, SNORA14B, RBM34, ENSG00000289114, ARID4B, GGPS1, TBCE, B3GALNT2, LYST, ENSG00000229291, ZBTB18, ENSG00000289055, ADSS2, DESI2, COX20, BX323046.2, HNRNPU,
BX323046.1, DRC8, ENSG00000272195, SMYD3, TFB2M, CNST, SCCPDH, AHCTF1, ZNF496, ZNF496-DT, ENSG00000289728, ZNF672, ZNF692, ZNF692-DT, PGBD2, LARP4B, GTPBP4, AL359878.1, WDR37, PITRM1, KLF6, ENSG00000288755, TASOR2, FBH1, RBM17,
LOC105376387, SFMBT2, ENSG00000278982, KIN, ATP5F1C, TAF3, UPF2, SEC61A2, NUDT5, CDC123, PHYH, CDNF, HSPA14, MSANTD7, SUV39H2, ENSG00000272853, MEIG1, RPP38, RPP38-DT, NMT2, RSU1, LOC105376435, TRDMT1, HACD1, ARL5B,
SKIDA1, MLLT10, AL158211.3, ARMC3, MSRB2, ENSG00000286924, OTUD1, AL512603.2, ENKUR, THNSL1, ABI1, ANKRD26, MASTL, YME1L1, ACBD5, AL160291.1, RAB18, WAC, ENSG00000254635, SVIL-AS1, LOC105376473, MTPAP, MAP3K8, ENSG00000289874, ZNF438,
LOC124906892, ENSG00000289412, ARHGAP12, KIF5B, EPC1, ENSG00000233825, ITGB1, ITGB1-DT, CREM, AL392046.1, MIR4683, ENSG00000287528, ZNF248, ENSG00000236514, ZNF25, ZNF25-DT, ZNF33A, ZNF37BP, ZNF33B, LOC105378268, BMS1, HNRNPF, RASSF4, TMEM72-AS1, AL353801.3,
ZFAND4, NCOA4, MAPK8, ERCC6, OGDHL, SGMS1, ENSG00000226200, ZWINT, LOC124902546, CISD1, UBE2D1, TFAM, SLC16A9, CCDC6, CDK1, RHOBTB1, LINC00845, RTKN2, ADO, NRBF2, REEP3, AC022387.2, ENSG00000228065, CTNNA3, SIRT1,
HERC4, ATOH7, HNRNPH3, PBLD, RUFY2, DNA2, TET1, CCAR1, DDX50, KIFBP, SUPV3L1, PPA1, PCBD1, UNC5B, PSAP, ENSG00000289592, ASCC1, ANAPC16, DNAJB12, P4HA1, DNAJC9, DNAJC9-AS1, ENSG00000288559, PPP3CB, PPP3CB-AS1,
SEC24C, LOC124902453, POFUT4, ENSG00000279689, ZSWIM8, NDST2, ENSG00000272916, SAMD8, VDAC2, ZNF503-AS2, ENSG00000272692, AC010997.5, ZMIZ1-AS1, PPIF, ZCCHC24, TMEM254, ENSG00000230091, LINC00857, PRXL2A, TSPAN14, CCSER2, WAPL, WAPL-DT, BMPR1A, AC067750.1,
ATAD1, CFL1P1, PTEN, KLLN, MLDHR, FAS, ACTA2, LIPA, IFIT5, PANK1, PANK1-AS1, RPP30, PCGF5, HECTD2, TNKS2, TNKS2-DT, FGFBP3, FGFBP3-AS1, BTAF1, CPEB3, IDE, KIF11, CEP55, SLC35G1, NOC3L,
TBC1D12, SORBS1, TCTN3, CC2D2B, ENTPD1-AS1, LCOR, FRAT2, ENSG00000225850, RRP12, PGAM1, ZDHHC16, EXOSC1, MMS19, UBTD1, PI4K2A, AVPI1, ZFYVE27, GOT1, GOT1-DT, SLC25A28, ENSG00000260475, COX15, CUTC, ENSG00000285932, ERLIN1,
CHUK, ENSG00000227492, BLOC1S2, NDUFB8, ENSG00000255339, SLF2, AL138762.1, MRPL43, TWNK, KAZALD1, KAZALD1-DT, ENSG00000288844, BTRC, OGA, KCNIP2-AS1, KCNIP2, LDB1, NOLC1, ELOVL3, GBF1, PSD, FBXL15, C10orf95, C10orf95-AS1, SLC68A1,
ACTR1A, SUFU, TRIM8, ARL3, SFXN2, BORCS7, ENSG00000270316, AL358790.1, PCGF6, TAF5, SLK, ENSG00000289744, LOC102724351, SFR1, GSTO2, XPNPEP1, MXI1, SMNDC1, SMC3, PDCD4, ENSG00000203497, ZDHHC6, VTI1A, TCF7L2, TRUB1,
HSPA12A, RAB11FIP2, CASC2, CACUL1, EIF3A, ENSG00000289126, SFXN4, PRDX3, GRK5, TIAL1, BAG3, MCMBP, SEC23IP, NSMCE4A, PLEKHA1, FAM24B, C10orf88B, C10orf88, PSTK, BUB3, OAT, LHPP, EDRF1, EDRF1-DT, AL158835.2,
BCCIP, UROS, MKI67, MGMT, C10orf143, GLRX3, PPP2R2D, BNIP3, JAKMIP3, STK32C, LRRC27, ENSG00000226900, INPP5A, TUBGCP2, ZNF511, ZNF511-PRAP1, PAOX, MTG1, CYP2E1, RIC8A, TALDO1, GATD1, GATD1-DT, PIDD1, RPLP2,
POLR2L, TSPAN4, CHID1, AP2A2, TOLLIP, TOLLIP-DT, CTSD, AC068580.1, ENSG00000250644, TSSC4, STIM1, STIM1-AS1, AC090587.2, MIR4687, FHIP1B, CNGA4, TRIM3, MRPL17, ZNF214, NLRP14, DENND2B, AKIP1, DENND5A, TMEM41B, SBF2-AS1,
SBF2, RNF141, IRAG1-AS1, GALNT18, MICAL2, TEAD1, BTBD10, AC021269.3, COPB1, CYP2R1, RPS13, NUCB2, NCR3LG1, AC124798.2, LDHA, SPTY2D1, E2F8, SVIP, AC006299.1, CCDC34, KIF18A, METTL15, CD59, CAPRIN1, LOC101929918,
NAT10, ELF5, LDLRAD3, COMMD9, API5, EXT2, ALX4, PEX16, ENSG00000289990, DGKZ, ZNF408, ARHGAP1, CKAP5, LRP4-AS1, DDB2, MADD, MTCH2, FNBP4, CLP1, ZDHHC5, LPXN, ZFP91, ENSG00000255073, FAM111A, FAM111A-DT,
LOC100422399, DTX4, PATL1, STX3, AP000640.1, CCDC86, TMEM109, TMEM109-DT, VPS37C, CPSF7, SDHAF2, ENSG00000256591, DAGLA, FADS2, FADS1, MIR1908, ASRGL1, AP003306.2, EEF1G, ENSG00000289562, GANAB, INTS5, HNRNPUL2, HNRNPUL2-BSCL2, TTC9C,
TAF6L, AP001160.2, TMEM179B, AP001160.3, NXF1, WDR74, SLC3A2, SNHG1, SNORD25, SNORD27, SNORD26, RTN3, MARK2, NAA40, MACROD1, DNAJC4, FKBP2, LOC114841035, GPR137, ESRRA, PRDX5, TRMT112, MIR7155, AP005273.2, NRXN2,
SF1, ENSG00000269038, CDC42BPG, EHD1, ATG2A, PPP2R5B, ARL2, ARL2-SNX15, SNX15, ENSG00000270775, MRPL49, FAU, POLA2, ENSG00000285816, AP000944.6, CDC42EP2, LOC105369344, DPF2, TIGD3, FRMD8, FAUP4, ENSG00000289883, MALAT1, LTBP3, ZNRD2,
ENSG00000260233, PCNX3, RELA, RELA-DT, RNASEH2C, FIBP, CCDC85B, DRAP1, C11orf68, SART1, SF3B2, PACS1, AP006287.2, RAB1B, ENSG00000254762, YIF1A, AP001107.3, DPP3, ENSG00000255517, CCS, CCDC87, RBM14, RBM14-RBM4, RBM4B, TOP6BL,
SPTBN2, KDM2A, AP001885.3, ANKRD13D, AP001885.2, RPS6KB2, AIP, CDK2AP2, ENSG00000289343, NUDT8, UNC93B1, NDUFS8, GLTC1, TESMIN, IGHMBP2, MRPL21, TPCN2, LTO1, FADD, PPFIA1, ENSG00000289074, CTTN, ENSG00000246889, NADSYN1, NUMA1,
LRRC51, LRTOMT, INPPL1, ARAP1, STARD10, FCHSD2, ARHGEF17, ARHGEF17-AS1, RELT, FAM168A, PLEKHB1, RAB6A, AP002770.1, PAAF1, COA4, UCP2, AP003717.4, C2CD3, PPME1, PGM2L1, AP001085.1, MIR548AL, LIPT2, LIPT2-AS1, ENSG00000255136,
ARRB1, GDPD5, THAP12, GVQW3, EMSY, EMSY-DT, CAPN5, AQP11, ALG8, KCTD21-AS1, GAB2, NARS2, CCDC90B, ENSG00000255234, CCDC83, ENSG00000279742, PICALM, EED, ENSG00000288809, FZD4, FZD4-DT, TMEM135, CTSC, LOC101929174, CHORDC1,
ENSG00000280367, SLC36A4, SMCO4, CEP295, MAML2, ARHGAP42, ARHGAP42-AS1, BIRC3, TMEM123, DYNC2H1, AASDHPPT, KBTBD3, CWF19L2, ELMOD1, NPAT, ATM, DDX10, FDX1, ALG9, CFAP68, FDXACB1, ENSG00000258529, DIXDC1, DLAT, TIMM8B,
SDHD, ENSG00000255292, PTS, USP28, RBM7, C11orf71, ENSG00000255663, REXO2, ENSG00000235910, PAFAH1B2, ENSG00000254678, IL10RA, UBE4A, ATP5MG, AP001267.1, ENSG00000285827, IFT46, DDX6, AP004609.3, CENATAC, ENSG00000255121, RPS25, TRAPPC4, ENSG00000283704, SLC37A4,
HYOU1, H2AX, DPAGT1, C2CD2L, HINFP, CBL, C1QTNF5, USP2-AS1, OAF, SC5D, ENSG00000271022, HSPA8, AP000926.2, SCN3B, FYRD1, ESAM-AS1, ESAM, EI24, CHEK1, ENSG00000288907, HYLS1, DDX25, PUS3, CDON, TIRAP,
DCPS, TIRAP-AS1, ST3GAL4, GSEC, NFRKB, ZBTB44-DT, ZBTB44, JAM3, VPS26B, NCAPD3, GLB1L2, CCDC77, WNK1, RAD52, FBXL14, ADIPOR2, FKBP4, ITFG2-AS1, ITFG2, ENSG00000258325, TULP3, TEAD4, THCAT155, TIGAR, FERRY3,
RAD51AP1, AKAP3, NDUFA9, ENSG00000255639, CD9, SCNN1A, TAPBPL, CD27-AS1, VAMP1, NOP2, CDCA3, USP5, TPI1, ENO2, C12orf57, RNU7-1, U47924.2, U47924.1, EMG1, PHB2, ENSG00000290146, LPCAT3, NECAP1, ENSG00000279865, RIMKLB,
GABARAPL1, ETV6, LRP6, GPR19, APOLD1, FAM234B, ATF7IP, ENSG00000244573, ENSG00000290040, EPS8, STRAP, AEBP2, RECQL, GOLT1B, CMAS, C2CD5, ENSG00000250166, DNAI7, ETFRF1, AC087239.1, ENSG00000289928, INTS13, FGFR1OP2, TM7SF3, PPFIBP1,
MRPS35, ENSG00000256377, KLHL42, MANSC4, AC009511.2, LINC00941, DENND5B, DNM1L, YARS2, AC087588.3, LINC02963, KIF21A, ABCD2, GXYLT1, PUS7L, IRAK4, PLEKHA8P1, ANO6, ENSG00000273015, SCAF11, ENSG00000289046, SLC38A1, SLC38A4-AS1, RPAP3, ENSG00000257433,
RAPGEF3, TMEM106C, ENSG00000279840, SENP1, PFKM, ASB8, CCNT1, WNT10B, AC011603.3, KMT2D, RHEBL1, TUBA1B, ENSG00000258017, SPATS2, MCRS1, TMBIM6, NCKAP5L, BCDIN3D-AS1, BCDIN3D, RACGAP1, ASIC1, COX14, AC074032.1, LIMA1, ATF1,
DAZAP2, SLC4A8, SLC4A8-AS1, EIF4B, TNS2, TNS2-AS1, CSAD, ZNF740, RARG, SLC61A1, ESPL1, PCBP2, ATP5MC2, CALCOCO1, HOXC9, HOXC-AS1, ENSG00000273046, CBX5, HNRNPA1, ENSG00000289154, NFE2, ENSG00000289854, DNAJC14, TMEM198B, ZC3H10,
RNF41, COQ10A, CS, ENSG00000257303, ENSG00000144785, CNPY2, PAN2, TIMELESS, SPRYD4, PTGES3, NACA, HSD17B6, PRIM1, ZBTB39, NAB2, LRP1, STAT6, SHMT2, AC137834.2, COXFA4L2, R3HDM2, R3HDM2-DT, DDIT3, LOC128125814, MBD6,
PIP4K2C, OS9, TSPAN31, MARCHF9, METTL1, EEF1AKMT3, ENSG00000257921, MIRLET7I, LINC01465, MIRLET7IHG, AC048341.2, SRGAP1, KICS2, ENSG00000243024, XPOT, TBK1, AC135279.4, TBC1D30, GNS, ENSG00000288591, DYRK2, SAXO6, RAP1B, ENSG00000289173, NUP107,
LOC100507250, SLC35E3, MDM2, YEATS4, RAB3IP, RAB3IP-DT, FAABTP, TBC1D15, ATXN7L3B, AC025257.1, GLIPR1L2, KRR1, NAP1L1, ZDHHC17, PPP1R12A, PPP1R12A-AS1, TMTC2, AC091214.1, ATP2B1, ATP2B1-AS1, ENSG00000245904, EEA1, NUDT4, ENSG00000257252, UBE2N,
MRPL42, NDUFA12, NR2C1, LTA4H, SLC9A7P1, LINC02453, TMPO, TMPO-AS1, SLC25A3, APAF1, IKBIP, ENSG00000257489, GOLGA2P5, UTP20, ARL1, GNPTAB, UQCC6, TDG, ENSG00000288744, SLC41A2, NOPCHAP1, ALDH1L2, AC079174.1, CKAP4, POLR3B,
RIC8B, ENSG00000257545, TMEM263, TMEM263-DT, CRY1, AC078929.1, PWP1, PRDM4, ENSG00000257129, ISCU, CORO1C, SSH1, UNG, FAM222A, GLTP, AC007834.1, GIT2, ATP2A2, ENSG00000289311, ANAPC7, GPN3, FAM216A, PPTC7, PHETA1, LINC02356,
BRAP, ACAD10, MAPKAPK5, MAPKAPK5-AS1, ENSG00000292259, ERP29, TMEM116, NAA25, OAS3, RASAL1, DRC10, TPCN1, SLC8B1, RBM19, TBX3, SPRING1, RNFT2, FBXO21, PEBP1, PRKAB1, PRKAB1-AS1, BICDL1, RAB35, RAB35-AS1, RPLP0,
PXN-AS1, RNU4-1, COX6A1, ENSG00000111780, TRIAP1, GATC, DYNLL1, SRSF9, POP5, MLEC, ACADS, SPPL3, ENSG00000286493, CAMKK2, RNF34, ENSG00000286586, TMEM120B, AC084018.2, BCL7A, B3GNT4, DIABLO, RSRC2, KNTC1, DENR, ABCB9,
OGFOD2, ENSG00000256028, ARL6IP4, MPHOSPH9, MTRFR, SBNO1-AS1, SBNO1, MIR8072, RILPL2, SNRNP35, RILPL1, TMED2, ENSG00000247373, GTF2H3, EIF2B1, CCDC92, ZNF664, ENSG00000274874, NCOR2, BRI3BP, STX2, RAN, ULK1, AC137590.2, EP400P1,
AC138466.1, LINC02361, FBRSL1, PGAM5, ZNF605, LOC124903064, ZNF26, ZNF84, ZNF84-DT, ZNF140, ZNF891, ZNF10, ENSG00000256825, PSPC1, ZMYM5, AL355001.2, IL17D, AL161772.1, EEF1AKMT1, XPO4, SAP18, LOC124900339, SKA3, MRPL57, MICU2,
FGF9, ENSG00000289860, SACS, LINC00327, MIPEP, PCOTH, AL391560.2, CPAP, MTMR6, NUP58, AL590787.1, GTF3A, MTIF3, ENSG00000289827, PAN3, ENSG00000261485, MTUS2, ENSG00000289302, HSPH1, PDS5B, RFC3, NBEA, SPART-AS1, SPART, RFXAP,
ALG5, EXOSC8, COG6, NAA16, DGKH, ENSG00000226519, SMIM2-AS1, GTF2F2, TPT1, ENSG00000170919, SLC25A30, ENSG00000251015, ZC3H13, CPB2-AS1, LCP1, LRRC63, LRCH1, SUCLA2, SUCLA2-AS1, NUDT15, MED4, RB1, RB1-DT, RCBTB2, AL157813.1,
ENSG00000287599, ENSG00000289900, FNDC3A, AL161421.1, PHF11, SPRYD7, ENSG00000176124, DLEU2, ENSG00000275559, ENSG00000276089, FAM124A, INTS6-AS1, INTS6, RPS4XP16, WDFY2, ATP7B, CKAP2, CKAP2-DT, SUGT1, SUGT1-DT, TDRD3, KLF5, KLF12, UCHL3, ENSG00000261553,
CLN5, ENSG00000283208, MYCBP2, LOC127898562, OBI1, RBM26, RBM26-AS1, NDFIP2, NDFIP2-AS1, MIR17HG, TGDS, DNAJC3, DNAJC3-DT, UGGT2, AL442067.3, RAP2A, ENSG00000260992, UBAC2, UBAC2-AS1, TM9SF2, ENSG00000280734, ENSG00000203441, ZIC2, TMTC4, ENSG00000289594,
TPP2, ERCC5, EFNB2, LIG4, ABHD13, ING1, ANKRD10, ARHGEF7, TUBGCP3, ATP11A, ENSG00000274922, DCUN1D2, SLC9D1, TFDP1, CHAMP1, PARP2, AL355075.4, RPPH1, PIP4P1, PNP, ZNF219, SUPT16H, LOC107984643, CHD8, METTL3,
DAD1, OXA1L, OXA1L-DT, HAUS4, MIR4707, AJUBA, ENSG00000258457, ENSG00000259132, ENSG00000280129, ACIN1, C14orf119, RNF212B, HOMEZ, BCL2L2, ZFHX2, AP1G2, CARMIL3, NRL, DCAF11, PSME1, EMC9, RNF31, PSME2, ENSG00000259529, RABGGTA,
AL096870.6, AL096870.8, KHNYN, CBLN3, SDR39U1, ENSG00000258744, STXBP6, G2E3, AP4S1, STRN3, DTD2, ENSG00000203546, ARHGAP5, ENSG00000258655, RNU6-7, AL161665.2, EAPP, SNX6, BAZ1A-AS1, SRP54, ENSG00000258704, PPP2R3C, PRORP, ENSG00000258790, PSMA6,
NFKBIA, INSM2, MIPOL1, SEC23A, SEC23A-AS1, GEMIN2, PNN, MIA2, MIA2-AS1, FBXO33, LOC105370460, DORIP1, ENSG00000258633, PRPF39, PRPF39-DT, FKBP3, FANCM, RPS29, RN7SL1, LRR1, DNAAF2, NEMF, ARF6, VCPKMT, SOS2,
L2HGDH, DMAC2L, CDKL1, AL359397.1, SAV1, ENSG00000289866, TMX1, GNG2, STYX, GNPNAT1, GNPNAT1-DT, DDHD1, DDHD1-DT, AL365295.1, CNIH1, GCH1, SOCS4, WDHD1, MAPK1IP1L, FBXO34, FBXO34-AS1, AP5M1, EXOC5, PSMA3, ARID4A,
PSMA3-AS1, TOMM20L, ENSG00000258658, TIMM9, KIAA0586, DAAM1, JKAMP, L3HYPDH, PCNX4, PCNX4-DT, DHRS7, SNAPC1, KCNH5, PPP2R5E, ENSG00000261242, ESR2, AL161756.1, MTHFD1, ENSG00000234911, CHURC1-FNTB, CHURC1, FNTB, MAX, FUT8, ENSG00000276116,
GPHN, PALS1, ATP6V1D, EIF2S1, PIGH, ZFP36L1, ACTN1, ACTN1-DT, DCAF5, EXD2, SRSF5, TTC9, TTC9-DT, ENSG00000259115, DPF3, RIOX1, ACOT6, DNAL1, PTGR2, ENSG00000258653, BBOF1, ENTPD5, YLPM1, MLH3, ACYP1,
ZC2HC1C, FLVCR2, FLVCR2-AS1, TTLL5, ERG28, VASH1, ENSG00000258569, ANGEL1, AC007686.3, IRF2BPL, LINC02288, CIPC, ENSG00000259164, POMT2, GSTZ1, TMED8, SAMD15, SNW1, SLIRP-OT1, ENSG00000284959, AL136040.2, GTF2A1, GTF2A1-AS1, ZC3H14, EML5,
TDP1, CALM1, ENSG00000287663, RPS6KA5, CCDC88C, CCDC88C-DT, GOLGA5, DICER1, DICER1-AS1, SYNE3, SYNE3-AS1, ATG2B, GSKIP, AK7, PAPOLA, ENSG00000260806, LOC105370645, BCL11B, AL160313.1, EVL, SLC25A29, ENSG00000289049, DYNC1H1, HSP90AA1, WDR20,
MOK, CDC42BPB, ENSG00000289207, ATP5MJ, KIF26A, ENSG00000258748, SIVA1, AKT1, ZBTB42, ENSG00000279140, CLBA1, CDCA4, NUDT14, ENSG00000257622, BRF1, PACS2, TEX22, TEDC1, NIPA1, NIPA2, SNRPN, UBE3A, AVEN, SLC12A6, GOLGA8B,
ZNF770, DPH6, DPH6-DT, MEIS2, SPRED1, FSIP1, LOC105370941, SRP14, SRP14-DT, BMF, DISP2, ENSG00000289148, BAHD1, KNL1, RAD51, RAD51-AS1, GCHFR, DNAJC17, ZFYVE19, SPINT1, SPINT1-AS1, VPS18, DLL4, RTF1, TMEM87A,
GANC, ZNF106, SNAP23, STARD9, ENSG00000260282, CDAN1, TTBK2, TMEM62, MAPDA, LCMT2, TUBGCP4, ZSCAN29, TP53BP1, MAP1A, MFAP1, CTDSPL2, ENSG00000259595, SPG11, AC051619.7, SLC28A2-AS1, AC051619.11, AFG2B, SLC30A4, ENSG00000179362, DUT,
DUT-AS1, SHC4, EID1, GALK2, MIR4716, DTWD1, FAM227B, SLC27A2, GABPB1, ENSG00000244879, GABPB1-IT1, USP8, TRPM7, LOC128092252, SPPL2A, DMXL2, SCG3, TMOD3, MAPK6, LEO1, MAPK6-DT, ONECUT1, RSL24D1, PIGB, PIGBOS1,
CCPG1, PIERCE2, DNAAF4, DNAAF4-CCPG1, MNS1, LINC03065, ADAM10, ENSG00000286897, MINDY2, MINDY2-DT, SLTM, RNF111, CCNB2, BNIP2, ENSG00000259238, VPS13C, ENSG00000259251, TPM1, ENSG00000259498, RAB8B, HERC1, SNX1, OAZ2, MTFMT, PDCD7,
CLPX, DPP8, HACD3, RAB11A, SNAPC5, MIR4512, SMAD3, ENSG00000259347, C15orf61, IQCH-AS1, RNU6-1, PIAS1, FEM1B, ENSG00000260657, ANP32A, GLCE, RPLP1, ENSG00000245750, MYO9A, SENP8, HEXA, HEXA-AS1, ENSG00000260729, BBS4, HIGD2B,
ADPGK, ADPGK-AS1, STOML1, SEMA7A, AC100835.1, CSK, SCAMP2, FAM219B, RPP25, SCAMP5, PPCDC, ENSG00000260483, PRMT2IP, NEIL1, ENSG00000275645, MAN2C1, ENSG00000260274, IMP3, AC105020.6, FBXO22, ETFA, SCAPER, TSPAN3, HMG20A, PEAK1,
IDH3A, HYKK, PSMA4, MORF4L1, TMED3, MTHFS, AC015871.7, MESD, TLNRD1, ENSG00000277782, MEX3B, AP3B2, SNHG21, AC105339.6, C15orf40, ENSG00000288850, BTBD1, MIR4515, ENSG00000291159, WDR73, PDE8A, MRPS11, MRPL46, FANCI, TICRR,
MESP1, MESP2, RN7SL346P, GDPGP1, CIB1, ENSG00000284626, IQGAP1, MAN2A2, HDDC3, UNC45A, PRC1, ENSG00000272888, ENSG00000289200, ENSG00000288872, CHD2, MIR3175, IGF1R, MEF2A, LINS1, ASB7, SELENOS, SNRPA1, SNRPA1-DT, TM2D3, ENSG00000289028,
POLR3K, SNRNP25, MPG, NPRL3, LUC7L, FAM234A, MCRIP2, STUB1, STUB1-DT, FBXL16, ANTKMT, HAGHL, CCDC78, CIAO3, LMF1, BAIAP3, TSR3, GNPTG, UNKL, TELO2, CRAMP1, IFT140, MAPK8IP3, AL031710.2, MRPS34,
EME2, NUBP2, SPSB3, HAGH, FAHD1, NDUFB10, MLST8, PGP, ECI1, RNPS1, ENSG00000260778, ABCA3, ABCA17P, CCNF, TEDC2, ENSG00000260874, TBC1D24, ATP6V0C, ENSG00000259784, CEMP1, MIR3178, SRRM2, SRRM2-AS1, LOC101929566, FLYWCH2,
FLYWCH1, KREMEN2, PKMYT1, ENSG00000289281, HCFC1R1, THOC6, LOC124900372, LINC00921, ENSG00000290183, ZNF263, ZNF174, ZSCAN32, SLX4, TRAP1, ADCY9, LOC105371062, LINC01569, NUDT16L1, ZNF500, SEC14L5, ALG1, NAGPA, C16orf89, METTL22, ENSG00000140650,
TMEM186, HAPSTR1, NUBP1, ENSG00000289073, DEXI, SOCS1, RMI2, LOC105371083, TXNDC11, RSL1D1, ENSG00000263307, CPPED1, MRTFB, COQ7, COQ7-DT, CCP110, THUMPD1, ABCA15P, METTL9, UQCRC2, AC092119.2, NDUFAB1, PALB2, DCTN5, PLK1,
RBBP6, KDM8, KATNIP, GTF3C1, XPO6, SGF29, AC020765.2, ATXN2L, AC145285.3, AC145285.6, SH2B1, AC133550.3, KIF22, MAZ, AC009133.4, PAGR1, KCTD13, ENSG00000247735, TMEM219, TAOK2, HIRIP3, INO80E, ALDOA, AC093512.1, YPEL3,
YPEL3-DT, TBC1D10B, DCTPP1, ZNF747, ZNF747-DT, ENSG00000261459, ZNF764, ZNF689, ENSG00000289491, ENSG00000288983, FBRS, SRCAP, SRCAP-AS1, RNF40, CFAP119, MIR762HG, MIR4519, CTF1, FBXL19, FBXL19-AS1, STX4, ZNF668, ZNF646, BCKDK, FUS,
ZNF843, ARMC5, AC026471.1, AC074050.2, CLUHP3, VPS35, ORC6, HDIP1, NETO2, ENSG00000260281, SIAH1, N4BP1, ENSG00000289119, TENT4B, CHD9, RBL2, AKTIP, LPCAT2, GNAO1, GNAO1-DT, BBS2, MT2A, ENSG00000205361, ENSG00000291095, ARL2BP,
POLR2C, USB1, ZNF319, CFAP20, ENSG00000260927, GINS3, AC009118.2, SETD6, ENSG00000289004, CNOT1, TK2, CKLF, CKLF-CMTM1, NAE1, PDP2, CIAO2B, CES2, CBFB, PHAF1, TRADD, FBXL8, NOL3, MATCAP1, FHOD1, SLC9A5,
ATP6V0D1, ATP6V0D1-DT, RIPOR1, AC027682.6, CTCF, LOC100505942, ACD, PARD6A, GFOD2, THAP11, EDC4, SLC12A4, NFATC3, ZFP90, UTP4, CHTF8, DERPC, NFAT5, MIR1538, NOB1, EXOSC6, AARS1, DDX19B, DDX19A, DDX19A-DT,
ST3GAL2, FCSK, MTSS2, CMTR2, LOC102723786, TAT-AS1, MARVELD3, AC009097.2, ZNF821, IST1, DHODH, DHX38, TXNL4B, ZNRF1, ZFP1, BCAR1, CFDP1, AC009163.7, TMEM170A, ENSG00000261717, ENSG00000291051, KARS1, ENSG00000166848, NUDT7, WWOX,
DYNLRB2, ENSG00000259867, CMC2, CENPN, ENSG00000286221, C16orf46, ENSG00000245059, MPHOSPH6, ENSG00000261029, MBTPS1, ENSG00000260018, HSDL1, DNAAF1, COTL1, KLHL36, USP10, ZDHHC7, KIAA0513, ENSG00000289551, GSE1, MTHFSD, FLJ30679, C16orf95, C16orf95-DT, FBXO31,
MAP1LC3B, BANP, ZC3H18, ENSG00000289151, MVD, SNAI3-AS1, SNAI3, CDT1, APRT, CDH15, ANKRD11, ENSG00000197912, RPL13, ENSG00000200084, CHMP1A, SPATA33, SPATA2L, FANCA, TCF25, TUBB3, AC092143.2, CENPBD1P, AFG3L1P, DBNDD1, DRC4,
LIAT1, LOC105371430, GEMIN4, DBIL5P, CRK, INPP5K, PITPNA-AS1, RPA1, SMYD4, DPH1, MIR212, MIR132, HIC1, SMG6, SRR, MNT, PAFAH1B1, CCDC92B, CTNS, SHPK, ENSG00000262304, EMC6, TAX1BP3, HASPIN, NCBP3,
CAMKK1, RN7SL774P, UBE2G1, MYBBP1A, PELP1, RPS12P29, PELP1-DT, ARRB2, MED11, AC091153.4, MINK1, RNF167, SLC25A11, PFN1, CAMTA2, AC004771.3, KIF1C, INCA1, ZNF232, ZNF232-AS1, ZNF594, ZNF594-DT, RABEP1, C1QBP, DHX33,
ENSG00000262099, TEKT1, BACC1, SLC16A13, DVL2, PHF23, ELP5, CTDNEP1, SLC2A4, EIF5A, PLSCR3, ZBTB4, ENSG00000181222, SENP3, MPDU1, MPDU1-AS1, FXR2, DNAH2, ENSG00000288748, ENSG00000288929, CYB5D1, NAA38, RNF227, CNTROB, TRAPPC1,
ENSG00000288993, PER1, ENSG00000271002, PFAS, NDEL1, MYH10, CFAP52, STX8, ZNF18, ENSG00000289910, ARHGAP44, ARHGAP44-AS1, PMP22, LOC124903931, ENSG00000279660, TTC19, ZSWIM7, PIGL, UBB, SNHG29, ENSG00000277108, ZNF287, ZNF624, AC098850.2, PLD6,
FLCN, ENSG00000264187, NT5M, MED9, SREBF1, DRC3, TOM1L2, GID4, ATPAF2, ALKBH5, AC087164.1, LLGL1, SHMT1, PRPSAP2, EPN2, B9D1, AC124066.1, MAPK7, ALDH3A2, AC115989.1, Y_RNA, AKAP10, SPECC1, SPECC1-DT, USP22,
DHRS7B, ENSG00000289453, ENSG00000274748, LINC03146, LYRM9, ENSG00000266202, NLK, SARM1, SLC46A1, AC015917.2, SPAG5, ENSG00000227543, BLTP2, PROCA1, NEK8, FAM222B, DHRS13, PHF12, MYO18A, NUFIP2, TAOK1, AC068025.1, MIR4523, TP53I13, ENSG00000290082,
GIT1, SSH2, EFCAB5, BLMH, CRLF3, ATAD5, NF1, MIR4733HG, MIR4733, RAB11FIP4, UTP6, ENSG00000277511, CDK5R1, MYO1D, MYO1D-DT, LIG3, NLE1, AP2B1, LASP1, RDM1P5, RPL19, STARD3, ERBB2, PGAP3, IKZF3,
MED24, THRA, NR1D1, MSL1, WIPF2, CDC6, RARA, ENSG00000287644, ENSG00000278954, EIF1, HAP1, NT5C3B, KLHL11, ODAD4, CNP, KAT2A, STAT5B, AC099811.5, STAT5A, CAVIN1, MLX, PSMC3IP, AC067852.5, TUBG1, RETREG3,
CNTNAP1, CCR10, EZH1, CNTD1, COA3, PSME3, AARSD1, PTGES3L-AARSD1, RUNDC1, PTGES3L, VAT1, BRCA1, NBR2, NBR1, ENSG00000267002, ENSG00000267340, DHX8, ENSG00000261514, LSM12, SLC25A39, LOC124904009, GPATCH8, CCDC43, ENSG00000279879, EFTUD2,
DNAAF19, HEXIM1, AC142472.1, HEXIM2, ENSG00000224505, LRRC46, MRPL10, SCRN2, PNPO, ENSG00000234494, NFE2L1, CBX1, SNX11, TTLL6, PHOSPHO1, FLJ40194, ZNF652, ZNF652-AS1, PHB1, NGFR, NXPH3, SPOP, FAM117A, KAT7, DLX4,
SAMD14, H1-9P, RSAD1, TOB1, TOB1-AS1, SPAG9, NME1-NME2, NME1, NME2, MBTD1, UTP18, DGKE, C17orf67, TRIM25, AC015912.3, COIL, AKAP1, AKAP1-DT, SRSF1, ENSG00000266086, ENSG00000279069, MKS1, LPO, LOC105371841, SUPT4H1,
MTMR4, PPM1E, TRIM37, LOC124904039, GDPD1, TUBD1, RPS6KB1, RNFT1, RNFT1-DT, USP32, APPBP2, ENSG00000259349, PPM1D, INTS2, TANC2, AC005972.3, CYB561, MAP3K3, STRADA, CCDC47, DDX42, PSMC5, FTSJ3, PRR29, POLG2,
DDX5, CEP95, AMZ2P1, PRKCA, PSMD12, C17orf58, AMZ2, AC005332.1, ARSG, MAP2K6, KCNJ2, KCNJ2-AS1, COG1, VCF1, MTNAP1, CDC42EP4, GPRC5C, NHERF1, ENSG00000266036, MIR3615, NAT9, SLC38A12, ATP5PD, KCTD2, ARMC7
